Organism: Mus musculus
Source: miEAA, GO Annotations indirect mature

microRNAs (31):
mmu-miR-466k, mmu-miR-1981-5p, mmu-miR-1187, mmu-miR-466n-5p, mmu-miR-30e-5p, mmu-miR-669m-5p, mmu-miR-1195, mmu-miR-1199-5p, mmu-miR-5125, mmu-miR-466m-5p, mmu-miR-218-5p, mmu-miR-124-3p, mmu-miR-466e-5p, mmu-miR-466p-5p, mmu-miR-297a-5p, mmu-miR-466l-5p, mmu-miR-9-5p, mmu-miR-1971, mmu-miR-466d-5p, mmu-miR-301b-3p, mmu-miR-19b-3p, mmu-miR-466i-5p, mmu-miR-466h-5p, mmu-miR-3110-5p, mmu-miR-3089-5p,
mmu-miR-3471, mmu-miR-466i-3p, mmu-miR-466a-5p, mmu-miR-7b-5p, mmu-miR-466j, mmu-miR-15a-5p

microRNA set: galactosyltransferase activity (GO:0008378)
